Kcnk3
Mus musculus, miEAA, miRTarBase mature

microRNAs (7):
- mmu-miR-684
- mmu-miR-883b-3p
- mmu-miR-883a-3p
- mmu-miR-3473a
- mmu-miR-1943-5p
- mmu-miR-882
- mmu-miR-185-5p
